# PD179243

Organism: Homo sapiens
Source: Probes & Drugs

Targets (5):
- DRD1 (dopamine receptor D1): biochemical pActivity 6.42
- DRD3 (dopamine receptor D3): biochemical pActivity 5.74
- DRD4 (dopamine receptor D4): biochemical pActivity 5.84
- DRD5 (dopamine receptor D5): biochemical pActivity 6.02
- HRH1 (histamine receptor H1): cellular pActivity 7.8
